Organism: Mus musculus
Source: miEAA, TransmiR Transcription factors precursor

microRNAs (57):
- mmu-mir-6967-2
- mmu-mir-3473g
- mmu-mir-3064
- mmu-mir-3098
- mmu-mir-7658
- mmu-mir-210
- mmu-mir-7084
- mmu-mir-207
- mmu-mir-155
- mmu-mir-142a
- mmu-mir-130a
- mmu-mir-3960
- mmu-mir-7237
- mmu-mir-7064
- mmu-mir-3091
- mmu-mir-1930
- mmu-mir-6897
- mmu-mir-6984
- mmu-mir-423
- mmu-mir-7037
- mmu-mir-1896
- mmu-mir-6905
- mmu-mir-7065
- mmu-mir-7002
- mmu-mir-697
- mmu-mir-2861
- mmu-mir-877
- mmu-mir-707
- mmu-mir-7663
- mmu-mir-7079
- mmu-mir-671
- mmu-mir-21a
- mmu-mir-186
- mmu-mir-8116
- mmu-mir-7027
- mmu-mir-6933
- mmu-mir-1967
- mmu-mir-6975
- mmu-mir-101c
- mmu-mir-6998
- mmu-mir-7080
- mmu-mir-8094
- mmu-mir-6926
- mmu-mir-7648
- mmu-mir-7067
- mmu-mir-3068
- mmu-mir-1894
- mmu-mir-3066
- mmu-mir-6955
- mmu-mir-7029
- mmu-mir-6988
- mmu-mir-6236
- mmu-mir-7069
- mmu-mir-497b
- mmu-mir-6967-1
- mmu-mir-6769b
- mmu-mir-6946

microRNA set: Etv6
